microtubule plus-end (GO:0035371)
Caenorhabditis elegans, WormEnrichr library GO Cellular Component AutoRIF Predicted zscore

Set type: genes predicted for the term from their co-expression with genes already linked to it

Genes (200):
abts-3, acy-1, aex-3, ajm-1, anoh-2, apa-2, arcp-1, atgp-1, B0198.3, bam-2, bug-1, C29H12.6, C34F6.10, camt-1, ccb-1, cdh-1, cest-19, cfi-1, che-12, che-3, cla-1, clip-1, cpna-5, ctbp-1, daf-5,
ddr-2, dep-1, dgk-1, dgk-3, dgk-5, DH11.5, dip-2, dnbp-1, dop-5, dyn-1, dys-1, egl-10, egl-19, egl-2, egl-30, egl-8, ephx-1, exc-5, exc-7, exp-2, F07C6.4, F10E7.9, F10G8.8, F25F8.1, F26F12.3,
F28E10.1, F32B5.7, F54C8.6, F54G2.1, fln-2, fmi-1, fmil-1, frm-3, gbb-1, gbb-2, gfrl-1, gogo-1, gpa-7, gpb-1, gpr-158, H11E01.3, hda-4, hif-1, hlb-1, ida-1, ilcr-1, inx-1, jac-1, jip-1, jnk-1,
jph-1, K05F1.6, K09F5.6, kcc-2, kin-1, kin-29, klc-2, klp-4, kpc-1, lad-2, ldb-1, lev-10, lfi-1, lgc-39, lin-14, lin-17, lin-2, lin-59, lrk-1, lrp-2, madd-2, madd-4, magi-1, mapk-15, marc-5,
max-1, mca-3, mfsd-6, mig-38, mig-39, mpz-1, nca-2, ncam-1, nep-21, nlr-1, nrx-1, olrn-1, osm-1, pac-1, par-1, pde-4, pitp-1, plc-1, plx-1, plx-2, ptl-1, ptp-1, ptp-3, qui-1, rbc-1,
rbf-1, rga-9, rgs-6, rhgf-1, rig-1, rig-3, rimb-1, rpi-2, rpm-1, rpy-1, sad-1, sax-7, set-16, shn-1, sipa-1, slo-1, slo-2, sma-9, spc-1, spv-1, sup-37, syd-1, syg-1, syg-2, T04C9.1,
T23F2.2, T28D6.4, T28D6.5, tag-278, tax-6, tba-5, ten-1, tln-1, tom-1, tpa-1, trk-1, tub-2, twk-2, unc-10, unc-103, unc-104, unc-13, unc-14, unc-16, unc-18, unc-2, unc-33, unc-36, unc-41, unc-44,
unc-53, unc-68, unc-70, unc-73, unc-77, unc-79, unc-80, unc-83, unc-9, vab-10, W03G11.4, wdfy-3, wdr-62, Y106G6G.2, Y39G10AR.11, Y43F8C.3, Y54G2A.26, Y64G10A.7, Y73F8A.5, zag-1, zfh-2, zfp-1, ZK265.7, ZK287.1, zoo-1
